PC(15:0/22:0)
Homo sapiens, Harmonizome dataset HMDB Metabolites of Enzymes

Link: http://www.hmdb.ca/metabolites/HMDB07953
Set type: metabolite
Association: protein-metabolite associations by manual literature curation
Measurement: association by literature curation

Genes (77):
- ABCB4 (ATP binding cassette subfamily B member 4)
- APOA5 (apolipoprotein A5)
- ARFGAP1 (ARF GTPase activating protein 1)
- ATP10A (ATPase phospholipid transporting 10A (putative))
- ATP10B (ATPase phospholipid transporting 10B (putative))
- ATP10D (ATPase phospholipid transporting 10D (putative))
- ATP11A (ATPase phospholipid transporting 11A)
- ATP11B (ATPase phospholipid transporting 11B (putative))
- ATP11C (ATPase phospholipid transporting 11C (ATP11C blood group))
- ATP8A1 (ATPase phospholipid transporting 8A1)
- ATP8A2 (ATPase phospholipid transporting 8A2)
- ATP8B1 (ATPase phospholipid transporting 8B1)
- ATP8B2 (ATPase phospholipid transporting 8B2)
- ATP8B3 (ATPase phospholipid transporting 8B3)
- ATP8B4 (ATPase phospholipid transporting 8B4 (putative))
- ATP9A (ATPase phospholipid transporting 9A)
- BDH1 (3-hydroxybutyrate dehydrogenase 1)
- CEPT1 (choline/ethanolamine phosphotransferase 1)
- CHKA (choline kinase alpha)
- CHPT1 (choline phosphotransferase 1)
- CLC (Charcot-Leyden crystal galectin)
- LCAT (lecithin-cholesterol acyltransferase)
- LPCAT1 (lysophosphatidylcholine acyltransferase 1)
- LPCAT2 (lysophosphatidylcholine acyltransferase 2)
- LPCAT3 (lysophosphatidylcholine acyltransferase 3)
- LRAT (lecithin retinol acyltransferase)
- LYPLA1 (lysophospholipase 1)
- LYPLA2 (lysophospholipase 2)
- MOGAT2 (monoacylglycerol O-acyltransferase 2)
- PCTP (phosphatidylcholine transfer protein)
- PCYT1A (phosphate cytidylyltransferase 1A, choline)
- PCYT1B (phosphate cytidylyltransferase 1B, choline)
- PEBP1 (phosphatidylethanolamine binding protein 1)
- PEBP4 (phosphatidylethanolamine binding protein 4)
- PEMT (phosphatidylethanolamine N-methyltransferase)
- PITPNA (phosphatidylinositol transfer protein alpha)
- PITPNB (phosphatidylinositol transfer protein beta)
- PITPNM1 (phosphatidylinositol transfer protein membrane associated 1)
- PITPNM2 (phosphatidylinositol transfer protein membrane associated 2)
- PITPNM3 (PITPNM family member 3)
- PLA2G10 (phospholipase A2 group X)
- PLA2G12A (phospholipase A2 group XIIA)
- PLA2G12B (phospholipase A2 group XIIB)
- PLA2G15 (phospholipase A2 group XV)
- PLA2G1B (phospholipase A2 group IB)
- PLA2G2A (phospholipase A2 group IIA)
- PLA2G2C (phospholipase A2 group IIC)
- PLA2G2D (phospholipase A2 group IID)
- PLA2G2E (phospholipase A2 group IIE)
- PLA2G2F (phospholipase A2 group IIF)
- PLA2G3 (phospholipase A2 group III)
- PLA2G4A (phospholipase A2 group IVA)
- PLA2G4B (phospholipase A2 group IVB)
- PLA2G4C (phospholipase A2 group IVC)
- PLA2G4D (phospholipase A2 group IVD)
- PLA2G4E (phospholipase A2 group IVE)
- PLA2G4F (phospholipase A2 group IVF)
- PLA2G5 (phospholipase A2 group V)
- PLA2G6 (phospholipase A2 group VI)
- PLB1 (phospholipase B1)
- PLCD3 (phospholipase C delta 3)
- PLD1 (phospholipase D1)
- PLD2 (phospholipase D2)
- PLD3 (phospholipase D family member 3)
- PLD4 (phospholipase D family member 4)
- PLD6 (phospholipase D family member 6)
- PLSCR1 (phospholipid scramblase 1)
- PLSCR2 (phospholipid scramblase 2)
- PLSCR3 (phospholipid scramblase 3)
- PLSCR4 (phospholipid scramblase 4)
- PLSCR5 (phospholipid scramblase family member 5)
- PLTP (phospholipid transfer protein)
- PNPLA6 (patatin like domain 6, lysophospholipase)
- PTDSS1 (phosphatidylserine synthase 1)
- SCGB1A1 (secretoglobin family 1A member 1)
- SGMS1 (sphingomyelin synthase 1)
- SGMS2 (sphingomyelin synthase 2)
